Compound: NH125
Species: Homo sapiens
Database: Probes & Drugs

Targets (15):
- BLM (BLM RecQ like helicase): biochemical pActivity 4.4
- EEF2 (eukaryotic translation elongation factor 2): biochemical pActivity 7.22
- EEF2K (eukaryotic elongation factor 2 kinase): biochemical pActivity 7.22
- EGFR (epidermal growth factor receptor): biochemical pActivity 5.8
- FFP: biochemical pActivity 4.9
- FLT3 (fms related receptor tyrosine kinase 3): biochemical pActivity 5.9
- FTL (ferritin light chain): biochemical pActivity 4.55
- ITK (IL2 inducible T cell kinase): biochemical pActivity 6.2
- JAK2 (Janus kinase 2): biochemical pActivity 6.1
- KMT2A (lysine methyltransferase 2A): biochemical pActivity 4.65
- MEN1 (menin 1): biochemical pActivity 4.65
- PIM2 (Pim-2 proto-oncogene, serine/threonine kinase): biochemical pActivity 6.2
- PLK4 (polo like kinase 4): biochemical pActivity 5.5
- RORC (RAR related orphan receptor C): biochemical pActivity 5.22
- TYK2 (tyrosine kinase 2): biochemical pActivity 5.8
